Disease: migraine, with or without aura, susceptibility to, 13
Species: Homo sapiens
Database: GenCC gene-disease validity submissions
Identifier: MONDO:0013344

Genes (1):
- KCNK18 (potassium two pore domain channel subfamily K member 18): limited (autosomal dominant, Ambry Genetics); limited (unknown, Labcorp Genetics (formerly Invitae)) PMID:20871611 PMID:25324165; limited (unknown, Laboratory for Molecular Medicine); strong (autosomal dominant, PanelApp Australia) PMID:20871611 PMID:22355750
